Organism: Saccharomyces cerevisiae S288C
Source: Gene Ontology annotations
Aspect: biological process
Evidence codes: IBA biological aspect of ancestor; IDA direct assay; IEA electronic annotation; IGI genetic interaction; IMP mutant phenotype; NAS non-traceable author statement

Genes annotated directly (80):
- AIM26 (Aim26p): involved in, IMP PMID:19793921
- ARF1 (Arf family GTPase ARF1): involved in, IMP PMID:20444982
- ARF2 (Arf family GTPase ARF2): involved in, IMP PMID:20444982
- ARG82 (inositol polyphosphate multikinase): involved in, IMP PMID:19793921
- ARL1 (Arf family GTPase ARL1): involved in, IGI with YPT6 PMID:27462928; IMP (part of cellular response to heat) PMID:27462928
- ATG1 (serine/threonine protein kinase ATG1): involved in, IMP (part of cellular response to potassium ion starvation) PMID:32788210
- ATG10 (E2-like conjugating enzyme): involved in, IMP PMID:10508157
- ATG12 (Atg12p): involved in, IDA PMID:11897782
- ATG13 (serine/threonine protein kinase regulatory subunit ATG13): involved in, IMP PMID:9224892; IEA
- ATG14 (Atg14p): involved in, IMP PMID:11157979; IMP (part of cellular response to potassium ion starvation) PMID:32788210; IGI with VPS30 PMID:9712845; IMP PMID:9712845; 1 more
- ATG16 (Atg16p): involved in, IDA PMID:11897782
- ATG18 (phosphoinositide binding protein ATG18): involved in, IDA PMID:11707261; IMP PMID:11707261; IDA PMID:23230146
- ATG2 (Atg2p): involved in, IDA PMID:23230146
- ATG20 (Atg20p): involved in, IMP PMID:12048214; IBA
- ATG21 (Atg21p): involved in, IMP PMID:15194695
- ATG27 (Atg27p): involved in, IDA PMID:25557545
- ATG29 (Atg29p): involved in, IMP PMID:16289106
- ATG33 (Atg33p): involved in, IMP PMID:19793921; IBA
- ATG34 (Atg34p): involved in, IGI with ATG19 PMID:20639194
- ATG38 (Atg38p): involved in, IMP PMID:24165940
- ATG41 (Atg41p): involved in, IMP (part of cellular response to nitrogen starvation) PMID:26565778
- ATG42 (carboxypeptidase C): involved in, IGI with PRC1 PMID:29514932
- ATG5 (Atg5p): involved in, IDA PMID:11897782; IMP (part of cellular response to potassium ion starvation) PMID:32788210; IMP PMID:8921905
- ATG7 (Atg7p): involved in, IMP PMID:10233150; IMP PMID:12965207
- BET3 (TRAPP complex core subunit BET3): involved in, NAS PMID:24218626; IGI with YPT1 (part of cellular response to nitrogen starvation) PMID:25581738; IMP (part of cellular response to nitrogen starvation) PMID:25581738; IEA
- BET5 (TRAPP subunit BET5): involved in, NAS PMID:24218626
- BUB1 (protein kinase BUB1): involved in, IMP PMID:19793921
- CCZ1 (Ccz1p): involved in, IMP PMID:19793921
- CDC48 (AAA family ATPase CDC48): involved in, IMP PMID:20855502
- COG2 (Golgi transport complex subunit COG2): involved in, IMP PMID:20065092
- COG3 (Golgi transport complex subunit COG3): involved in, IMP PMID:20065092
- COG4 (Golgi transport complex subunit COG4): involved in, IMP PMID:20065092
- DNM1 (dynamin-related GTPase DNM1): involved in, IMP PMID:19793921
- DOA1 (Doa1p): involved in, IBA
- EGD1 (Egd1p): involved in, IMP PMID:19793921
- FMC1 (Fmc1p): involved in, IMP PMID:19793921
- GEA1 (Arf family guanine nucleotide exchange factor GEA1): involved in, IMP PMID:20444982; IEA
- GEA2 (Arf family guanine nucleotide exchange factor GEA2): involved in, IMP PMID:20444982; IEA
- HUR1 (Hur1p): involved in, IMP PMID:19793921
- MAK10 (Mak10p): involved in, IMP PMID:19793921
- MON1 (guanine nucleotide exchange factor MON1): involved in, IMP PMID:19793921
- NFT1 (putative multidrug transporter NFT1): involved in, IMP PMID:19793921
- PEP12 (SNAP receptor PEP12): involved in, IMP PMID:19793921
- PEP4 (proteinase A): involved in, IMP PMID:29514932
- PMR1 (Ca(2+)/Mn(2+)-transporting P-type ATPase PMR1): involved in, IMP PMID:19793921
- PRC1 (carboxypeptidase C PRC1): involved in, IGI with ATG42 PMID:29514932
- PTC6 (type 2C protein phosphatase PTC6): involved in, IGI with ATG1 PMID:17166847
- RAS2 (Ras family GTPase RAS2): involved in, IGI with VAM3 PMID:15016820; IGI with PEP4 PMID:15016820
- RPL13B (60S ribosomal protein eL13 RPL13B): involved in, IMP PMID:19793921
- RPL14A (60S ribosomal protein eL14 RPL14A): involved in, IMP PMID:19793921
- RPL15B (60S ribosomal protein eL15 RPL15B): involved in, IMP PMID:19793921
- SCM4 (Scm4p): involved in, IBA
- SEC16 (COPII coat assembly protein SEC16): involved in, IMP PMID:11694599
- SEC18 (AAA family ATPase SEC18): involved in, IMP PMID:11694599
- SEC23 (GTPase-activating protein SEC23): involved in, IMP PMID:11694599
- SEC24 (COPII subunit SEC24): involved in, IMP PMID:11694599
- SNX4 (Snx4p): involved in, IDA PMID:28026081
- SNX41 (Snx41p): involved in, IDA PMID:28026081
- STT4 (1-phosphatidylinositol 4-kinase STT4): involved in, IMP PMID:22977244
- TRS130 (transport protein particle complex II subunit TRS130): involved in, IMP PMID:23078654
- TRS20 (TRAPP subunit TRS20): involved in, NAS PMID:24218626
- TRS23 (TRAPP subunit TRS23): involved in, NAS PMID:24218626
- TRS31 (TRAPP subunit TRS31): involved in, NAS PMID:24218626
- TRS33 (Trs33p): involved in, NAS PMID:24218626
- TRS85 (Trs85p): involved in, IMP PMID:16079147; IMP PMID:16874038; IMP PMID:19793921; IMP PMID:20375281; 1 more
- VAC8 (protein anchor VAC8): involved in, IMP PMID:15901835
- VAM7 (Vam7p): involved in, IMP PMID:19793921
- VPS13 (membrane morphogenesis protein VPS13): involved in, IBA
- VPS15 (ubiquitin-binding serine/threonine protein kinase VPS15): involved in, IMP PMID:11157979; IMP (part of cellular response to potassium ion starvation) PMID:32788210; IEA
- VPS30 (beclin 1): involved in, IMP PMID:11157979; IMP PMID:23878393; IMP (part of cellular response to potassium ion starvation) PMID:32788210
- VPS34 (phosphatidylinositol 3-kinase VPS34): involved in, IMP (part of cellular response to potassium ion starvation) PMID:32788210
- VPS36 (ESCRT-II subunit protein VPS36): involved in, IMP PMID:17428789; IMP PMID:19793921
- VPS38 (Vps38p): involved in, IMP (part of cellular response to potassium ion starvation) PMID:32788210; IBA
- VPS4 (AAA family ATPase VPS4): involved in, IMP PMID:17428789
- VPS41 (Vps41p): involved in, IMP PMID:19793921; IBA
- VTI1 (v-SNARE protein VTI1): involved in, IMP PMID:11694599; IBA
- YIL165C (uncharacterized protein): involved in, IMP PMID:19793921
- YPT1 (Rab family GTPase YPT1): involved in, IMP PMID:20375281
- YPT6 (Rab family GTPase YPT6): involved in, IGI with ARL1 PMID:27462928; IMP (part of cellular response to heat) PMID:27462928
- YPT7 (Rab family GTPase YPT7): involved in, IMP PMID:19793921

Complexes and other annotated entities (5):
- SNX4-SNX41 sorting nexin complex: involved in, IDA PMID:28026081
- TRAPPIII protein complex: involved in, NAS PMID:24218626
- ATG12-ATG5-ATG16 complex: involved in, IDA PMID:11897782
- ATG12-ATG5 complex: involved in, IDA PMID:11897782
- ATG2-ATG18 complex: involved in, IDA PMID:23230146

Further genes annotated to more specific terms (87):
- ATG11 (autophagy protein ATG11)
- ATG15 (triglyceride lipase ATG15)
- ATG17 (protein kinase regulatory subunit ATG17)
- ATG23 (Atg23p)
- ATG3 (Atg3p)
- ATG31 (Atg31p)
- ATG32 (mitophagy protein ATG32)
- ATG36 (Atg36p)
- ATG39 (Atg39p)
- ATG4 (cysteine protease ATG4)
- ATG40 (Atg40p)
- ATG44 (mitofissin)
- ATG45 (Atg45p)
- ATG8 (ubiquitin-like protein ATG8)
- ATG9 (autophagy protein ATG9)
- BCK1 (mitogen-activated protein kinase kinase kinase BCK1)
- BRE5 (Bre5p)
- BXI1 (Bxi1p)
- CHM7 (phosphatidic acid-binding protein CHM7)
- EMC6 (Emc6p)
- END3 (End3p)
- GET1 (GET complex subunit GET1)
- GET2 (GET complex subunit GET2)
- HES1 (oxysterol-binding protein related protein HES1)
- HMO1 (Hmo1p)
- HRR25 (serine/threonine protein kinase HRR25)
- HSV2 (phosphatidylinositol-3,5-bisphosphate binding protein HSV2)
- KES1 (oxysterol-binding protein KES1)
- LDO16 (Ldo16p)
- LDO45 (Ldo45p)
- LNP1 (Lnp1p)
- MFI2 (Mfi2p)
- MID2 (Mid2p)
- MKK1 (mitogen-activated protein kinase kinase MKK1)
- MKK2 (putative mitogen-activated protein kinase kinase MKK2)
- MYO2 (myosin 2)
- MYO3 (myosin 3)
- MYO5 (myosin 5)
- NPL3 (mRNA-binding protein NPL3)
- NUC1 (ribonuclease)
- NVJ1 (Nvj1p)
- OSH2 (oxysterol-binding protein related protein OSH2)
- OSH3 (oxysterol-binding protein related protein OSH3)
- OSH6 (oxysterol-binding protein OSH6)
- OSH7 (oxysterol-binding protein related protein OSH7)
- PAN1 (actin cytoskeleton-regulatory complex protein PAN1)
- PEP1 (type I sorting receptor)
- PHB1 (prohibitin subunit PHB1)
- PHB2 (prohibitin subunit PHB2)
- PHO81 (Pho81p)
- PKC1 (protein kinase C)
- PRB1 (proteinase B)
- PRO1 (glutamate 5-kinase)
- RPD3 (histone deacetylase RPD3)
- RPL12A (60S ribosomal protein uL11 RPL12A)
- RPL12B (60S ribosomal protein uL11 RPL12B)
- RSA1 (Rsa1p)
- RSP5 (NEDD4 family E3 ubiquitin-protein ligase)
- SAC1 (phosphatidylinositol-3-phosphatase SAC1)
- SCS2 (phosphatidylinositol-binding protein SCS2)
- SCS22 (phospholipid metabolism-regulating protein SCS22)
- SEC7 (Arf family guanine nucleotide exchange factor SEC7)
- SHP1 (protein phosphatase regulator SHP1)
- SIN3 (transcriptional regulator SIN3)
- SLG1 (Slg1p)
- SLT2 (mitogen-activated serine/threonine-protein kinase SLT2)
- SNF2 (SWI/SNF catalytic subunit SNF2)
- SNF7 (ESCRT-III subunit protein SNF7)
- SPO7 (Nem1-Spo7 phosphatase regulatory subunit SPO7)
- STP22 (ubiquitin-binding ESCRT-I subunit protein STP22)
- SWH1 (oxysterol-binding protein related protein SWH1)
- UBP3 (mRNA-binding ubiquitin-specific protease UBP3)
- VAM3 (SNAP receptor VAM3)
- VAM6 (Vam6p)
- VMA2 (H(+)-transporting V1 sector ATPase subunit B)
- VPS1 (dynamin-like GTPase VPS1)
- VPS21 (Rab family GTPase VPS21)
- VPS3 (CORVET complex subunit VPS3)
- VPS33 (tethering complex ATP-binding subunit VPS33)
- VTC1 (Vtc1p)
- VTC2 (vacuolar transporter chaperone)
- VTC3 (vacuolar transporter chaperone)
- VTC4 (Vtc4p)
- WHI2 (Whi2p)
- WSC3 (Wsc3p)
- YCS4 (condensin subunit YCS4)
- YKT6 (palmitoyltransferase YKT6)

GO term: macroautophagy
The autophagic process that proceeds via the formation of an autophagosome.
Identifier: GO:0016236
Parent terms: is a autophagy
Child terms with annotated genes: mitophagy (23); pexophagy (34); ribophagy (11); aggrephagy (3); nucleophagy (49); reticulophagy (25); glycophagy (8); lipophagy (3); autophagosome-lysosome fusion (5); amphisome-lysosome fusion (4); autophagosome maturation (9); autophagosome organization (43)
